# 117 min post first-cleavage Ce

Organism: Caenorhabditis elegans
Source: WormBase development annotations

The time period encompassing the 117th minute post first cleavage at 20 Centigrade with respect to Sulston's lineage tree.

Genes expressed at this stage: WBPaper00040986 (28):
- aptf-4 (Transcription factor aptf-4)
- B0310.2 (C2H2-type domain-containing protein;Putative zinc finger protein B0310.2)
- egl-27 (Egg-laying defective protein 27;GATA-type domain-containing protein)
- end-3 (GATA-type domain-containing protein)
- eor-1 (C2H2-type domain-containing protein;Zinc finger protein)
- F38C2.7 (C3H1-type domain-containing protein)
- his-72 (Histone H3.3 type 2)
- hlh-1 (Myoblast determination protein 1 homolog)
- hlh-26 (Helix-loop-helix protein 26)
- hmg-11 (HMG)
- hnd-1 (Hand transcription factor 1)
- hsp-3 (Heat shock 70 kDa protein C)
- lsy-27 (Zinc finger protein lsy-27)
- med-2 (GATA-type domain-containing protein)
- nhr-2 (Nuclear hormone receptor family member nhr-2)
- nhr-25 (Nuclear hormone receptor family member nhr-25)
- pal-1 (Homeobox protein pal-1)
- pes-1 (Forkhead box protein pes-1)
- pha-4 (Defective pharyngeal development protein 4)
- ref-1 (Regulator of fusion ref-1)
- sdz-28 (BTB domain-containing protein)
- sdz-38 (C2H2-type domain-containing protein)
- sea-1 (T-box transcription factor 18)
- tbx-11 (Putative T-box protein 11)
- tbx-37 (T-box protein 37)
- tbx-38 (T-box protein 38)
- tbx-8 (T-box transcription factor tbx-8)
- tps-2 (Alpha,alpha-trehalose-phosphate synthase;Trehalose-6-phosphate phosphatase C-terminal domain-containing protein)

Identifier: WBls:0000228
Parent terms: is a occurrent; is a C. elegans life stage occurring during gastrulation; part of gastrulating embryo Ce
